Organism: Homo sapiens
Source: Harmonizome dataset GO Biological Process Annotations 2023
Set type: biological process
Association: gene-biological process associations from curated gene annotations
Measurement: association by literature curation

Genes (14):
- ADCY10 (adenylate cyclase 10)
- CABYR (calcium binding tyrosine phosphorylation regulated)
- CCDC40 (coiled-coil domain 40 molecular ruler complex subunit)
- DNAAF11 (dynein axonemal assembly factor 11)
- DNAAF19 (dynein axonemal assembly factor 19)
- DNAAF2 (dynein axonemal assembly factor 2)
- DYNC1I1 (dynein cytoplasmic 1 intermediate chain 1)
- DYNC1I2 (dynein cytoplasmic 1 intermediate chain 2)
- HTT (huntingtin)
- ROPN1L (rhophilin associated tail protein 1 like)
- SPA17 (sperm autoantigenic protein 17)
- SPAG17 (sperm associated antigen 17)
- SPAG6 (sperm associated antigen 6)
- SPEF2 (sperm flagellar and cilia associated 2)

Gene list: microtubule-based transport
Microtubule-based movement that results in the net, directed movement of organelles or other particles from one location in the cell to another. (Gene Ontology, GO_0010970)
Link: http://amigo.geneontology.org/amigo/term/GO_0099111
